Organism: Rattus norvegicus
Source: miEAA, GO Annotations indirect mature

microRNAs (1):
- rno-miR-124-3p

microRNA set: ruffle assembly (GO:0097178)
